Organism: Homo sapiens
Source: Harmonizome dataset ENCODE Transcription Factor Targets (part 1 of 3)
Set type: transcription factor
Association: target gene-transcription factor associations by binding of transcription factor near transcription start site of gene
Measurement: transcription factor DNA-binding by ChIP-seq

Genes (8792):
PRUNE1 INPP4A MB ARRDC4 ADORA2A-AS1 VPS13B SAMD11 SLC35G6 ELOVL2 HIP1 SEC14L1 ALDH7A1 ZNF783 ATXN7 RCAN3 PKP3 RETREG3 WASH3P CA12 MYORG RGPD6 FERMT1 MIR3134 HIBADH THRB
COL2A1 COMTD1 PSMD11 HPCAL4 GFM2 LINC01549 GRB7 LMTK2 HADHB NOLC1 GIPR THOC2 TRIO DUSP4 GNG4 SLC25A35 CYP8B1 PLRG1 MTMR9 SLAIN2 SMAD9 SF3B6 SYN3 ACTB SEC61B
ZFAND3 MOGAT1 BDP1 SPATA33 MRE11 ORMDL3 UBA2 SRSF2 MIR3960 SNAR-C3 MYLK3 KIAA1755 CA8 FNDC4 FMN1 TMSB4Y STAP2 DRC8 TEX264 SERTAD1 LOC642236 FMR1 EEF1G ZFP36L2 ECHS1
HACD4 SOD3 DNAJA1 NR1H4 DLST PCOLCE2 EZH2 HDGF RP1L1 LRPPRC PSMC2 CENPN EIF3B SLC20A2 HR WASH2P KLRC2 STIL H1-2 FILIP1 GGCX SCARA5 MIR23A CTU1 PRKAA1
TNR RASGEF1A CPNE3 RASSF9 E2F6 TRIM41 REX1BD ABCD3 CYP1B1 SACK1E LRP1 NR2F6 LOC100132146 SPECC1L RPL19 IGF2BP3 LAYN LOC100507250 MIR148A SYS1-DBNDD2 RARB BRD3OS TRAPPC9 SUZ12P1 CIZ1
SDF2 CLPX CCDC83 PRELID3A RECQL4 ZNF596 TM6SF2 TMEM230 LRRIQ3 BLTP2 SLC17A9 SHROOM2 CNIH2 SULF2 RABIF CCT5 SCAF8 MIR4726 NANP DTD2 LINC00112 DAZAP2 FUNDC2 CDK2 ATP5MF-PTCD1
TRIM71 ACTR3C ADGRG3 PSMB7 CRIPTO NR1D2 NDUFB10 SUMO2 SRSF6 PDK3 RNU5F-1 ARPIN LOC100505782 DGKG SLC7A7 ATP5PB MYCBPAP TMEM256-PLSCR3 C11orf24 CNNM2 BLMH PMAIP1 DUX4L8 SLC25A11 PABPN1
SULT1E1 BTF3 PHPT1 INAVA ARHGAP11A ALKBH1 GET4 RNF114 MADD ANXA8 MYSM1 UGT2B7 CDKL4 DPP9 SLC2A4RG KIF3B LAMB2 MLST8 ACMSD PARD6B SAMD4B EDRF1 RAB4A LOC730102 CCNE1
MALT1 SPEF2 JARID2 CATIP MIR320A HAPLN3 SPATA20 PTPN23 RBBP4 SCLY TSPYL4 TGFBI LYSMD3 FBXL2 FAM153B PUS7L USP5 JUNB ASAH2 SNX25 AIRIM AGFG1 PURA EXOSC7 SLX1A
MTMR10 CTNS PIGK D2HGDH MRPL33 STX16 MLLT3 SLC25A37 HMGN3 NAA15 PDLIM3 ELL EMC6 TAPBPL TIA1 LINC01011 KCNS3 GDPGP1 RMND5B CCDC146 GCLC SPDEF C1orf220 USP36 LINC03040
FGF5 CARNMT1 PAN3-AS1 RAF1 TTI1 SEC16B LOC728554 APOO C4BPA DMXL1 C2CD2L TMEM255A HAS2 CARF EEF2 CCDC85B CYP26A1 MED29 RCN1 OPN1SW NCR3LG1 MTR RORC AKAP9 DCDC1
C10orf88 MIR4476 RFFL SNORA36C DNAJC6 STX16-NPEPL1 L3HYPDH TLCD4-RWDD3 SPTBN4 OTULIN SKIC3 SERF1B MIR3605 MOGS LOC286190 ITGA3 RHPN2 RNF103-CHMP3 ARPC1B HRH1 REEP5 KCTD3 HEATR5A ANXA8L1 ITIH1
EID2 CRLF3 MATCAP2 PMVK PSG11 LIN7B LOC647323 AKAP13 PSMA5 PLIN1 ARIH1 NAALADL2 BUD31 IMMP2L MFSD1 HERC6 KBTBD6 ITGA9 ASB13 FANCM COA6 LOC100270746 RGN RUFY1 MRPL37
AFG2A KDM4B PIP4K2C LOC285484 MIRLET7D EME1 MIR3188 FBXL6 ERCC3 XKR9 CYREN PLSCR1 ACSL5 SERPINF2 OSBPL11 NID1 COL5A2 PLPP5 BCAS2 LINC02875 ZNF277 CNIH1 MINDY2 SLC16A14 SDR16C5
TFPI2 LETM1 MASTL GUCA2B RAE1 MED30 PRKAB2 MIR3921 TMEM170B ZNF687 ARRB2 SERPINA11 G3BP1 MIR4764 ILF3 OTUD4 DCAKD CCNQ GPD1 TSR1 CNTNAP3B C9orf72 RAB40B HGC6.3 LOC257396
PYCR2 EDEM3 GOLGA1 HEY1 MIR153-1 UTP18 FEM1B THAP1 CDC16 SNAR-A4 FGG PRKD1 ZNF559-ZNF177 LSMEM2 CES1 CILK1 MIR3190 GMPR2 AGMAT DSC2 POLR2D LARGE1 EXOC4 LOC100507501 SNAR-C4
S100A2 TUT1 MYLK4 SLC5A11 AMD1 PPP3CC MECOM VPS36 AMER1 TMEM164 ECH1 CDC42EP4 PPIL3 RACGAP1 PLGLA AAR2 PTCHD1 MAP2K7 BAHCC1 ZNF195 ZCCHC24 JMJD4 CPB2 SEPTIN7P2 JRK
DOLPP1 SLC25A21 LOC652276 BSG ARF6 PTDSS2 SERPINA5 TGOLN2 FKBP2 DENND1A TRIM34 ADCY10 DLEU1 AFF1 KIAA0408 MIRLET7I SERPINA9 CFL2 SETD2 GPR3 ABCA1 SP140L SETD3 DUX4 GPR85
CLPSL2 VCL TP53I11 CHRNE CHMP4B ARPC5L SLU7 LOC100131347 USP43 TTC14 NHLRC3 PDX1 PNPO C5orf22 ADAM28 MMP11 KDM4C SEMA4C UBE2I ARHGAP12 CSNK1G1 CARD8-AS1 AARS1 PHF10 CYP4F3
ENY2 CTNNBIP1 ANAPC5 POGZ SLFN5 VSIR FBXO38 OPN3 ZNF503-AS1 TTC31 MIR7-3 PPID P4HA3 DNAAF9 AANAT GNPNAT1 ERICH1 KLF10 ACOT9 MYOM1 LOC284865 GRK2 MINDY3 BEST4 PHLDB2
PAIP1 SPAG9 MOCS2 CYBA CETN4P ZNF30 LAMA4 CRLS1 GLA SIX1 EIF1AY MIR373 DAPK3 DUSP28 USP54 MIR4797 GCAT CNPPD1 LARP7 AIDA IFT140 OVCA2 ZNF22 LINC00189 SEC24B-AS1
UBA52 COQ8A U2SURP REEP2 NDUFAF2 CRTC3 HPX DDX50 QRSL1 SNORD35B CDC25B STARD9 TNFAIP1 MRPS30 TMED1 ANGPTL1 PEAK3 FAM66B ZNF318 BAMBI TPRN PITPNM1 TRIM16L SPATA13 KLC1
COX7C ETNK1 BAIAP2 SLC39A8 ZNF230 TRMT10A GEMIN8P4 LYRM9 GRK6 H4C4 NINL LINC00114 RASAL2 RAP1GDS1 SNIP1 DYDC1 HLTF FLT4 ALG5 TAFA4 PHF20 C3orf38 AKR1C3 MIMS2 PLEKHA8
SLC46A3 H2AC19 C6orf62 KRTAP2-1 DKK1 HS6ST1 ST3GAL5 CDCA5 KLLN PGAP1 EIF2AK1 HCCAT5 CYP24A1 PFN1 DUX4L7 ANKRD36B SNORA3B PIK3C3 WDR20 SNORD12 ARSK SLC25A4 MIR1226 RAB5C SRP19
TF PIERCE1 DCAF6 TM4SF1 CDIN1 NUDCD1 HCG11 POP7 NT5DC1 TMEM237 NUP62 TENT2 WDR36 PDE1C SLC16A11 RBPMS DSG2 VRK2 PTPN1 MBD3 NDUFA2 EPB41L2 RARS1 ADAM8 BIRC6
KCNK12 REXO1L1P AHNAK LEO1 LOX KCTD14 POM121 DNM2 SLC25A5-AS1 SNORD127 SNORD12C LRRC59 FABP1 WDR38 KLKB1 TTLL6 ABCG8 H1-0 CEBPZ UQCC4 PTPRK HSPA1L LINC00254 F11 MON1B
NCOA2 RHOA ELK3 MYOC BRMS1L SNAR-A7 RCC2 LENG1 SHB HDAC6 PMEL ZNF17 PHF8 RPS3 NAA25 GALP LOC100652770 CCNL2 TET2 SLC35D1 DOCK4 CDKN2C TIMM8A CBX5 PCBP1
H2BC7 CARHSP1 PROS1 SLC16A1 RGS2 HPS6 PTCH1 AQP11 TTC28 IL13RA1 TCF7 ZNF623 GBA3 PALM WDR62 MGA ALG8 UVRAG HSPBAP1 MYADM PTGS2 CSRNP2 HNRNPA1P10 MORN3 EPS15
SPAG8 RCHY1 SETBP1 ZNF446 CALM3 SOD2 POLR1A EME2 UBE2D2 MEF2B PET100 YTHDC2 KLHL4 EIF4EBP2 HSP90AA1 RPL13A CEACAM6 PHF13 CYLD SREK1 ALPK2 BACH2 HTT EXOC3L4 TUT7
NMRK1 ATG16L2 ACSS3 LSM1 INMT-MINDY4 FFAR1 RBM12B-AS1 LINC00303 MBNL1 LINC00222 EIF4EBP1 UPP1 GLIPR1L2 AFG2B QTMAN H3C3 FAM90A10 ESCO2 CCNB1IP1 ASB9P1 TMBIM4 ADD1 COL14A1 ADPGK TTL
STX18 DECR1 MTRR PYY METTL3 ZBTB4 STAG3L2 PLS3 SCAP CCDC34 VMA12 MCHR1 IQGAP2 ITGB2 SYDE2 SNAR-A10 COPS8 HSPG2 CNOT11 MMP20 SPEG PNN SNORD104 RBFOX3 CTH
EYS RPGR PKIG MSH6 ZCCHC8 ENO1 GBP2 ANKRD54 DBNDD2 C8G RPN2 SNHG9 SNORD50A RNF6 LOC642361 ZDHHC5 ATP5PO CUEDC1 AASDH KIF18A NFE2 POLR1B A2M SAMD15 ALKBH3
KDM2B GOLGA3 ORM1 OBI1 ARRDC1-AS1 EIF4B SLC7A5P2 KYNU KCNK7 NKIRAS1 UACA BTBD8 KRAS BLOC1S5 GDF7 GTF2H1 HNRNPH3 MRPS12 TBC1D19 RTN3 CHD9 HEATR5B MIR3678 ISM1 DLX4
TPD52L2 FANCD2 TRAP1 RDX AP3M2 FAM90A18 ULK4P3 CIMIP2B OVOL2 HOXC10 SUOX FAM193B SNORD95 HGSNAT SNORA2B PNLIPRP1 MIR4530 SNAPC1 GTF2E1 NDUFA6 LIMK2 ZP3 ITFG2 FEZF1 CPSF4
FAM91A1 DCAF17 GPX8 NUBPL JAGN1 INPP5B MIR3939 SYNJ2BP-COX16 HAAO CASP4 C16orf95 ZCCHC7 ARRDC3 HMOX1 FRAT1 TTC32 SLC25A39 MIR17 SEPTIN11 LRRC58 RHBDD1 HYPK LLGL2 CCDC7 KIF26A
ZFAND2B IL17RC GAPDH PARL HSPE1 WDR43 TMX4 CDC25C METAP1 TNIK SOX4 TRAPPC14 PCSK7 REXO4 NOP14 FKBPL SLC29A4 MIR17HG LRP10 NR0B2 NDEL1 GTF2IRD2 DOC2GP TMT1A ELOF1
PGAP3 NBEAL1 SNX3 MIR4663 SUPV3L1 TAF5L NECTIN3 TECPR1 TEX12 ADSS2 AAMDC RCCD1 H2AC13 COX14 KLF3 NATD1 LMNB1 IDH2 LSM14A METTL9 MIR1184-3 ZNF274 PAQR9 KATNB1 DAP3
CAPRIN2 LOC100131257 MAN2A1 AHR VPS13A TRIM7 RIMBP3 CCDC40 PDSS1 TFG SS18L1 POLE MFHAS1 ENO2 ANKRD31 SNORD71 INHBE DSTYK ARTN USP32 SPACA5 CEPT1 CES4A RTBDN XIRP2
TNFRSF12A XRN1 FTL ABCD1 ZBTB10 PGP FA2H LINC00474 ATF7IP UFC1 ERBB2 SASS6 CTC1 MIR4669 JUN IST1 SHPK SNORD49A MLXIP ZNF160 RPL37 RETREG2 MAX STAG3L1 HOMEZ
ADRB2 KLRF2 CBY3 PRPF31 BTD CEACAM18 CHRAC1 RAB32 ING2 MBD6 CPNE4 PTBP1 RNU11 TAF10 LRRC27 CAPN13 EDEM1 BANP H4C11 LOC100130950 PTGES2 MIR4673 PCDH1 MORN5 SELENOO
IDH3B REPS1 GMDS ADGRF4 SLC23A1 THOP1 SPATA18 APRT KLHDC8A GOLGB1 CRYZ MRPS11 FIGN ZNF585B PLXNB3 SERPIND1 LPCAT3 TSLIG3B PPP4R3A CWF19L2 JHY SLC71A1 LOC401324 AARS2 LINC00115
SORL1 C11orf58 KNOP1 SRI GTF2H5 SETD7 MANBAL TRAF3 SORBS3 PDCD10 ZNF146 BRMS1 FAR1 IFT52 PYROXD1 CLCN4 SRSF1 NDUFC1 GGNBP2 MICOS10 THOC1 CAB39L TTLL1 TMEM256 MIR148B
ANKRD28 ADGRF3 DYM H2AJ AP4B1 WIPI1 CREB3 SRF MC1R CBLB DNMT1 LIPT1 SUGP1 RPUSD2 OIT3 KLF4 GINS1 PLCB4 ERI2 NYAP1 TENT5A DISC1 PPP1R2 ENTPD3-AS1 SFPQ
ATF5 SLC51B GPRC5C CELSR3 ZNF286A PACSIN3 ZFP36 GALNT3 NCKAP5L MAOB WASHC2C LOC642846 CDCA8 HBA1 ZHX2 GDF15 DLX1 LHPP LOXL3 ASCL1 CEP164 BCL11B PFKFB1 ANO2 PROSER1
ZBTB34 CDYL2 MIR100 BHLHE40 PCOLCE CTNNA1 OTOR SLC38A8 SRP14 DPYSL5 FN3KRP TNFAIP3 RERG PRSS3 ESYT2 CEP290 GEMIN2 SNRPA1 TAF11 RPS26 SLC25A53 GATAD2B DENR F10 NSMCE3
AXIN2 TMEM266 RAB8A CIMIP2C TAB3 LOC100129518 CCDC186 TRIM65 ATPAF2 PEMT BSCL2 GLRB H2BC10 USP20 CCPG1 VGF UBA7 ELK4 TMEM51 MIR3180-4 TAF12 RIGI CSTF1 EMC4 NR6A1
LCORL PAK4 LENG8 MAP2K3 RNF41 WT1 OSBPL10 PPDPF KLF12 CEBPB HOXC9 PCNX3 TMEM222 HSPD1 CCNP ATG16L1 EBAG9 NME1 CCDC9B SEC22B EMG1 TMTC2 SNORA14B LOC643339 CD14
FPGT AKTIP NUDT21 ADI1 SLC47A1 MIR630 GUSB EGR3 ANO5 ORC5 ICAM5 MAP3K4 KHDC4 NOMO2 COQ6 FGF20 MAN1A2 LYPD6 SNX24 PLK2 MGME1 BBS4 DHRS4-AS1 SETD5 KIAA0319
ITGAE RPRD1B ZFAND6 NAA80 ST8SIA1 SLC35H1 CAPN9 DCLRE1A IFI35 CDH9 ARPC4-TTLL3 HHEX ELP3 DDX46 ATL3 PRDM1 FLNB CLHC1 AASDHPPT IRF5 LRAT SEMA4G MMP25 GPHRB SHLD1
MKX ZNF547 MTHFD2 ERAP2 R3HCC1 UBALD2 ADGRG6 NDST2 RANBP10 MYOF ADRM1 TIGD2 SLC18B1 ADRA1B LOC100286922 NIBAN1 SMARCAD1 SETDB2 ACTMAP SNAR-A9 IDH1 LOH12CR2 SPG7 CFAP20 POLR2C
ZNF524 THBD SDHA GEM SFR1 HMGCS1 SLC22A5 UNC45A IWS1 PDCL ST6GAL1 SEPTIN10 JKAMP TAS2R13 OSBPL2 HSPA6 HEXA-AS1 SOS1 NKX3-2 MAZ NEMF USP9X MXI1 CHURC1 KRTAP5-7
CEP19 ZNF444 KCTD5 EMSY HARS1 DCTN2 SV2A MMP24 COQ2 PLEKHG3 CYP17A1 C7 MCU WBP11 SPIRE2 RNF139 NEK2 NGEF MASP2 CCDC66 DUSP22 YWHAZ NEDD4L PPIL1 CNBP
DCDC2 MIR612 ENC1 ACKR3 ANKRD30BL AFF4 LRRC47 FYRD1 EPB41L4B PTPN21 ARMH3 CHD2 ZFY TMEM147 WDR12 LINC00239 ABCD4 UTP3 RPL36AL CYP26B1 PTTG2 PUS1 LOC441204 CRKL APEX1
PTPN11 UBE2D1 ZNF227 RXYLT1 SNORD24 SWI5 PTGER1 IGF2 COQ9 MYL6B MINDY1 SENP2 THUMPD3 PECR ALDH1L1 SPRED2 HDHD2 RABEP2 RPS13 HLCS ZNF585A UBXN8 RGS3 EIF3M RAP2A
H3C1 CATSPERE HECTD1 METAP2 XDH ZNF251 RRP12 TSNAXIP1 WDR81 TMEM14B CACNA1H REXO1L2P COL18A1-AS1 MIR636 ATF7 TMED4 HS2ST1 FRMD1 GTPBP1 RBM25 FAM229B KRT4 MARCHF2 SAXO2 PDSS2
SLC25A46 FBXO45 SLC38A10 EAF2 DHX8 ATOH8 YAP1 DPY19L2P3 GSTO1 DEMA1 MRC2 TAOK1 APOL2 CTSF NRP1 OMA1 NNAT ACTG1 DNAJC22 PRDM4 GNA13 RALGAPA1 CTNNBL1 POLR2J4 RAB24
LRATD2 FBXL17 CCDC88A SPRING1 BICC1 HAUS4 LYPLAL1 GATAD1 YME1L1 GNRH2 UNC93A CCDC25 ZNF225 MGMT ACVR2B SPR TNFSF15 HMGCR MST1R GLI4 CPNE8 TMEM102 MIR4442 PCTP LRP5
ME3 TOGARAM2 CGGBP1 FBXW8 TMEM107 SNRPA SPAG1 PDCD1LG2 TOMM40 E2F1 ZBTB42 SNAR-A11 LOC100294362 NCAPH2 NDUFS3 CEP57L1 ADCK1 PDZD8 TUBD1 DYNLT2 ETV2 OLFML2B RBM48 CALM2 UGCG
CUL1 ABCF2 RERE SENP5 PDHB CFAP47 PLGLB1 AKR1B15 LOC728730 TRAF2 ENSA CCDC71L SGMS1 NTHL1 TMEM42 ITIH3 ZNG1E ATRIP FAM53B HBQ1 NR4A2 GPR180 LARS2 SMCO4 FAM161A
RPL4 TMEM8B THPO SLC45A3 IGFL4 SLCO2A1 GMEB2 DUS4L WNK1 EPHA4 BLTP3B DOCK5 ZNF763 PDCD5 NCOA7 PLCG2 ZFAND2A PMEPA1 MAK16 UBFD1 H1-10-AS1 PSMB6 CHCHD6 SLC36A1 RGPD2
TMSB4X MIR3193 H2AC21 ZFYVE26 MCM10 UNC79 GYS1 CENPC ABCA6 TAF3 CCNJ RGPD8 IGFBP4 HNRNPAB PDGFC WHAMM PARP1 ACBD6 PCYT1B GLG1 DNAJC25-GNG10 CA5A SACK1H CEP76 NAPG
SHC3 EIF2AK3 CFAP157 DYRK2 GYG1 COA1 ZFP91-CNTF BAZ2B H2BC3 UBE2Z TFPI SCD LEPROTL1 APOC3 PPAT MORF4L1 SPG11 ZC3H15 MIR4672 SH3GLB2 LCAT SDHAF1 GOLGA5 ST7 MIR1238
TCP11L2 TDP1 MED23 ZNF594 CIRSR TTC33 OSR2 SNHG11 WDR7 SULT2A1 DDX3X SIK1 SLC25A20 LOC648987 TET1 ZBTB1 SKI PCK2 MIR4749 QPRT ACP6 C9orf78 SNX12 QKI SLC35G1
WDR35 ERLIN1 CECR7 RAB3IP NDUFA8 ZGRF1 PHTF2 SIRT2 FST PHAF1 HIGD1A SULT1C2 LOC100506122 MAT1A ZNF280C LSS ATP5MG PRR7 RALBP1 ARHGAP1 SDCBP2 MVK FXYD2 LOC642929 NHSL3
PRH1 PRSS53 MAP2 CABLES1 CTTN RNF19A DGKI SNX33 SMIM24 PPP1R3E LDLR MYCBP2 POMK MATN3 PDCD7 PIK3R2 TRPM7 DYNLL2 CDH4 RAD17 SGPL1 YAE1 GDAP2 MSL3B HTR3B
CEP15 SND1 ARHGEF28 RPGRIP1L DDX18 VAMP2 FBXO8 CFAP43 ASXL1 PIM1 FASTKD3 ARFRP1 PLXNA2 SRSF9 MEA1 ZSWIM6 RGS5 RINT1 ADIPOR1 ALDH3B1 ZSCAN25 MIR4654 RABEP1 OTUD6B IDNK
MIR4664 AJUBA SF3A2 EXOSC8 LSM3 DYSF MIR4777 ZNF766 CASP9 VAMP4 MRPL20 PIP4K2B PCSK6 AURKB MIR192 PPP1R1A PELO SRSF10 DDX11L2 SLC2A2 ATP5MJ UBE2L6 ARHGEF2 RBM42 ASH1L
KYAT1 HYKK MAGI2 CTSE NUDT4 VPS72 SNORD125 GPR19 TBC1D22B CAMSAP3 H2AC18 GLYCTK PAH TRIM23 CDK2AP2 DLEU2 PBRM1 PCBP2 MOK ANXA2 PTGR2 FTCD DUSP11 LOC339807 DHRS2
TAF4B ZNF622 ZNF253 DUSP6 FAM66D LOC728743 PRMT5 CNPY1 UBXN2A ZBTB37 MIR4646 C12orf75 LOC148709 ZNF439 EN2 TMA16 SNORD34 SLC9A8 ZNF57 USP45 IL4I1 TOB2 KCNE3 PITPNA NFATC4
LRRC1 CFAP91 LY75-CD302 CCDC59 FGF21 MMP10 RAD51 C7orf25 SOAT2 NRSN1 ZNF710 ZNF23 PTRHD1 DXO KCTD19 CLDN16 SCYL3 CYCS CSNK2A1 SLC33A2 RP9 RTL10 PDXDC1 ST20-AS1 AP2A1
HPS4 SIK3 KIF11 LURAP1L PTCHD4 MIR4804 ANKAR MTPAP NR2F2 FGFBP3 DOCK8-AS1 TSEN34 SELENOP MRPL38 MIR3926-1 FKBP3 TMEM106B HCFC1 PHYHD1 TRAM1 PRAG1 XRCC2 LCP2 TCTN1 CLTC
EFHD2 SLC39A14 RALGAPA2 HRG TLK2 PTDSS1 DUX4L2 ATRAID PRICKLE1 TAF1D SERP1 MMACHC MS4A12 GLCE ACTN1 PBLD ZNF69 AGXT GBE1 LRRC55 ATP6V0C DCAF11 MCM4 PDE1B ANKHD1
CDK11A MRGPRF CPPED1 B3GAT3 HOXD8 ZNF367 BBS9 KLHDC2 WNT7B RAD21L1 KAT2B DUSP23 FAM221B TP53INP2 PCCB MDM2 GNAL BOP1 DHX32 ENTPD5 AKAP4 CT62 AKIRIN1 ARHGEF11 IL3RA
CFHR5 LXN ABCB6 HBS1L UNC5C PARD3 YIPF4 BOC QTGAL EPG5 CCDC68 SMIM19 EEF1D DHCR7 SRRD AGBL2 EHHADH ANKRD1 PLCXD3 PON2 ZNF511 LOC388242 ASGR2 LINC00272 CLN5
DRC3 ZNF628 TOR1A RSL24D1 SUGT1 PLA2G2A ITPR3 RBM26 SLC25A30 BANF1 ALMS1 CEP44 LFNG DCUN1D1 RBMS1 MRFAP1L1 ASF1A TULP3 PTPN3 MAPK6 ENOX2 GATD3 SPHK1 WWC1 TMEM68
LOC100288778 ZNF527 VIT MPZL2 LOC729609 POLK TTC41P HERC2 TIMM8B ZFYVE9 BUD23 MDN1 TTK LHX4 RTRAF FOXQ1 SLC12A6 GRB14 CRIP3 KBTBD7 PARP11 CDH22 SNORA70 SYT17 KCNH4
CEP95 TALDO1 TM6SF1 CFAP52 INTS12 TBC1D3B COX4I1 ASB5 BRCA1 BCKDHA FITM2 MRPL48 SNORA55 TYMP ARMCX5-GPRASP2 RBPJ SNORD83B MIR3679 LRSAM1 LMAN2L FNBP1L PNRC1 USF2 RTL9 BLZF1
DAD1 PTCD3 AKR1B1 GAS2 LRCH3 ARPP19 LOC344967 BBS12 SHC2 P3H4 MYO18A ELAPOR2 OGFRL1 MTMR11 RPS6 ZNF250 PEX12 RASA1 PTEN H4C5 MIR516B2 IRF2BP2 TAF4 ADAT1 ENDOV
CHI3L2 LINC00184 CELA2A FBF1 ZMYND8 CFLAR THAP9 RPL23AP82 KIAA0586 CREBRF MKNK2 C2CD3 MRPL50 ZNF564 PARD6G C1QBP MIR4484 RNF166 KRTAP4-4 DOCK6 SERPINC1 MGST2 BOLA3 BRD10 KLF6
ABHD2 SLC25A10 AVEN SNX4 C6orf163 PLPP1 FZD3 C11orf91 COA5 CIB1 LINC00426 FKBP1A-SDCBP2 DDX28 GGPS1 CITED2 HMGCS2 TRIOBP COQ4 NKD2 GSDMB TRIM44 TEAD1 GPN3 PPM1K LOC100132287
MIR3622A DENND10P1 FBL PMPCB ENOSF1 MDK ISOC1 SLC19A3 SMARCA1 RIOK3 DUSP16 ZNF700 ABCA17P GNG10 NAA38 RSU1 AMPD2 SRCAP FAM131B FCGBP SARM1 GAS5 FDXR GALNT18 SHF
SNORD114-26 DOT1L LOC100506990 DENND10 ST6GALNAC1 HIRA MIR1180 BAIAP3 SNHG5 ZW10 SNAI2 ETV4 APPL2 TLR8-AS1 CIDECP1 LOC100287944 IL4R CCDC142 SH3RF1 TTF2 HOXC8 LOC100507634 DNPH1 TXNDC12 POLR2M
ZNF606 PATZ1 KNG1 FAM47E-STBD1 KLF9 ALG3 MRM3 MIR1915HG RABGAP1 GGT7 ARIH2 MIRLET7A1 SNHG10 SLC61A1 ASL SPEM2 VPS37C HUS1 GPATCH11 ACTN3 DOP1B PPM1N MIEF1 TLE2 ZFP1
MCM3 VPS9D1 MYB BACH1 SMPDL3A FAU MEST RNF144A ZDHHC3 HRAS CPSF3 CTIF SRBD1 AMBP H2AC12 LINC01547 CDCA2 CKB LANCL2 LARP1B VPS54 RHOD VGLL3 RGS9BP ATG2B
ATMIN C1S SRD5A1 COBLL1 NCAPD2 PFDN4 EEF1AKMT2 RSPO3 RAET1K SIN3A SLC7A6 CCL15 KANSL3 AHI1-DT FAT4 PTPDC1 THOC3 MIR24-2 FAM133B GOLM1 RAP1B RNF216 MIR4492 PDCD11 CCDC163
ZSCAN26 TIFAB SARAF MEF2D POLR3F ORMDL1 GOLGA8IP EPAS1 SYT7 BCAP29 SORBS2 NDUFAF3 ZNF614 MAPK1 CAND1 GLIPR2 VEZT SLC25A38 RFC5 ASGR1 NLK ZNF483 ZNF37BP FGFR1OP2 CENPW
RRM2B PI4K2A BICD1 PHF19 SLTM PRPF19 IFT56 NOP2 SLIRP-OT1 DDB1 SNORD76 DIPK1B RNASE8 SLC16A5 ATG3 LRRC56 LOC100506585 AOPEP RMND1 LOC100132356 HPN WDFY1 ZDHHC17 NCKAP5 PWP1
PTPRM LRIG3 PTPRU RASA2 MPHOSPH10 PRSS41 CAV1 SERPINA3 CCDC57 MIR3178 UBALD1 GPR176 ZC3H18 DISP1 MIR638 SDHAP2 PHF12 FHOD1 TTTY4 HEPACAM APOB RPL22 NR2F1 MIR3622B ADPRS
PEDS1 CHURC1-FNTB MIR3143 MAMSTR R3HDM4 ZER1 LAP3 DNAJB6 SNORD45A PTMS SLC13A2 TLNRD1 TOP6BL EEF1B2 HOTTIP BCAP31 PNPLA3 HEBP1 NXPH4 SOCS3 MESP1 CADM1 PUM3 LGALS17A PGC
GSR MIR4426 CTCF INO80B-WBP1 FAM187B MRPS35 KIZ TM9SF4 EMC10 PKIB SERINC5 NCOA6 ANKRD16 MIR3661 FHIP1A PCLO RAD54B CTNNB1 RAB4B SMARCD2 SYS1 ZNF148 MLLT10 SLC35A1 LOC339529
GRB10 DHRSX ASPH ANKRD20A5P JMY FCSK RPL10 MIR548H2 BORCS5 DHX29 F12 SULT1A2 ZNF625 DVL2 RRAS ZNF518A LOC494141 PITX2 SCAND3 WHAMMP3 UMPS FBXO33 LINC00469 ZNF329 GHRL
TOR4A OR6B1 AMIGO2 TBX4 DYNLT3 BCL2L2-PABPN1 CRADD RETREG1 GATC MIR4522 MIR3180-1 FKBP9 MIR663A FAM89B ANKRD13B PPIF SEMA3F INSR RHO ZNF268 MBLAC2 EGR2 GALNT10 MIR4781 LOC100130880
SLC25A15 MACROD1 GXYLT2 HASPIN H3P6 NFATC3 ASB3 RHOF PMM2 KCTD7 CNNM3 MAB21L3 AVPI1 PTGES3 OSBP2 POLR3D SNTA1 IFT81 ZNF408 ZNF638 EFR3A ANKRD18B IFNGR1 BUB3 USP42
C21orf58 EZH1 GARRE1 RRH FAAH2 MIR4488 CEP43 KDM6A HOXA11 TTC39B TMEM51-AS1 GP2 LOC100129046 RGPD5 CHCHD4 PHF5A SNAPC5 NSUN2 ETV6 CCDC159 PSD RPL15 FUT8 ACSL3 MIR199B
SERPINA10 CSNK1G3 RPP38 F2 CDH26 ACAD10 FBXO16 POLR2A PPP1R37 EIF2S2 PRPF18 ADAM15 EXOC3L1 PGAP4 SEPTIN12 PRND MIR301A FOXB1 TTLL4 COQ8B DAAM1 GNB4 ACADSB PITRM1 DHX33
KLHL38 OR2F2 BCL2L14 MIR21 PSMD5 ZNF670 KIFBP TRIM3 FBN2 DRG2 RASIP1 CDCA3 GARIN5A HILPDA ANKRD9 SIAH1 VSNL1 FN1 TMEM242 MAML3 SYT1 ALG1L1P FBXO10 GABPB1-IT1 TRIM5
FBXO7 PAN3 CIART PYY2 CMTR2 NSD3 C12orf57 ATL1 BPGM PCSK1N PEX13 LOC93622 ZNF394 KLC4 CKAP2 TREML1 GUSBP1 CIAO2A ZIM2 UBE2W CIPC SCD5 KLHL35 MDH1 TNFRSF19
YAF2 SNORA13 ADAMTS9 ARHGEF17 WEE1 CERS5 GPR160 NUP214 BCO1 USP47 MYL5 RPL41 VASN DAPK1 PACSIN2 CATSPERG ERC2-IT1 FAM90A19 SNUPN RASSF6 ANKRD42 C1orf52 UNC5B TAGLN2 NET1
WASH5P MSMB LRR1 ZNF546 GRK3 MEIS1 ZFP41 ZNF2 ITPKB EHBP1L1 LINC00339 HMGN2 CUL4A FBXO30 PPP2R5C IL6 ZNF7 SNORD121B CASP6 ESF1 SYPL2 COPS5 RNF181 UQCRFS1 RBL2
SNAR-A3 PALS1 CHRNA2 S100A11 MIR4687 YLPM1 TCAM1P TRIM6-TRIM34 SUPT7L SCN2B PACRGL SCNN1G HAVCR1 MIR1244-3 CTPS1 NR5A2 SPATS2L MIR3154 LINC00242 MIR3912 DNPEP LOC100287792 PPP4R3B HINT3 C10orf90
DNAJA2 H2AC7 PSMA3 GAPVD1 TFPT IFT22 MRPS31 HDLBP UXT NRBF2 DEDD ANKRD20A4P A1BG VPS4A NAGK H3C10 SERPINA12 FMC1 RPS17 DUS1L APPL1 C16orf89 SULT2B1 THAP7-AS1 CSK
MYO1E STUB1 FCHO2 SH3D19 OAS2 SAMD10 SLC5A10 MORC2 MGAT4B CCDC190 TP53I13 FAABTP EHD2 TBX3 ITPRID2 ANAPC13 MBOAT7 TEAD2 TEKT4P2 GADD45G PHKA1 BCL2L2 INO80C LOC389247 TXNDC9
HIGD2A STXBP4 NAP1L1 CLDN2 PLEC RTN4 RPL37A TRMT13 TRIB3 AQP5 DNM1 FOSL1 ABCE1 MAPKAPK5-AS1 TLE3 PMF1-BGLAP SNHG3 CD68 ZC3H7A PTOV1 ABAT PAICS ITIH4 SLC35F5 LOC399815
LRP1B ACSS1 GTF2IP1 CCNB2 KLF7 LENG9 BPTF MOB3C KATNA1 ARB2A WAC CKAP4 FUOM ZNF487 VDAC2 RACK1 TENT4A DDX12P PPP3CB CMPK2 METTL5 SERTAD4 HNRNPUL1 NKIRAS2 CTNND1
PPM1L RPS4X PDCD2L RPS27 SNORD18A MANSC1 SNORA44 TCF7L2 METTL22 AKAP1 MSL2 HSD17B11 SH2D4A PTPRG SLC39A1 NRP2 RRP15 TXNDC15 ATXN7L1 COPS4 PLEKHH3 SH3BGRL2 LRRC14 ADAMTSL4 NAA30
MRPL42 HSP90B1 PRDX1 KAT8 SLC25A25 UCN2 AP1S3 KCNJ9 MPP2 ETFDH CALD1 AMZ2P1 NUFIP2 EIF3D DPAGT1 RNF186 IRF2 HELZ ADNP PLEKHA8P1 LOC100131655 PLGRKT BATF3 ATP9B KLHL23
DIS3L2 BRAF H3-3A CLCF1 AMY2B ZC3H12C HMCN1 DRC7 IARS1 ZNF384 PPP6R3 AHSA2P ALG2 GLS ZNF688 STX8 MTMR14 CCT4 SINHCAF TMSB10 PUS10 MICAL2 ATP7B AAK1 MIPEP
LACTB TMUB2 DYNLT4 RBM28 USP34 CDV3 RANGAP1 SERF1A TGFB2 CNOT12 NDUFAF8 LBR PIP4K2A ARL2 FBXO21 MAP3K10 EEF1E1-BLOC1S5 VTRNA1-1 HOXD11 RLIM DCPH1 SEMA6A OBSL1 RPL36A-HNRNPH2 WNK4
GTPBP4 MKRN1 FIS1 LOC148413 SCRN1 DUSP1 HADH HSD11B1L RFX1 CAPZB TARS1 EEPD1 LOC646626 FKBP10 SIRT4 CATSPER4 VIPR1 GNA12 ZNF581 CDC50A DNAJC27-AS1 MIR608 POLR3K MIR3936HG BET1
AP5S1 YBX3 COQ3 CPSF6 SDK1 KLF2 POLR3H ABCG2 GTF3C6 ZKSCAN2 ZFHX2 ARL8B CCDC87 ABCB8 MORF4L2 CLCA3P MRPL21 GEMIN7 MNAT1 NALF2 SP100 TBC1D22A MSANTD3-TMEFF1 MIR27B CEP126
KIF2A SAR1A UBXN4 AKR1E2 DCTN6 SLC22A7 SELENOM MIR4471 CENPU FBXO32 ATXN1 C1D SLC51A ZNF792 CRIP1 ARL5A MAN1B1 SET NFKBIL1 CCDC62 PEX1 RIOX1 MIR4267 MIR760 UBE2R2
HTR1E CCDC85C CS PDS5A RNASET2 ORC2 TAB2 GINS4 GTF2I KDM5B S100P CCNL1 ZNG1B BTN2A2 LARP4 DUSP12 BPIFA4P TRMT61A FXR2 TLE1 LOC100506023 VAX1 CFHR4 DENND2C LOC100129027
CAAP1 OAT CHPT1 RAB17 MAPK1IP1L GNG7 TRAPPC10 LYST TASOR PRKAB1 PRM3 SLC9A5 LGI4 EFCAB11 SWT1 FANK1 BIRC2 SNORD50B KLF5 LIN7A ZFP90 RBCK1 CNST CETN2 ZNF709
PATL1 SLC20A1 TOP1 SH3PXD2A SUMF1 MIAT TOMM20 RNF170 FAM185A DPY19L2P2 TMEM17 SMARCA4 MAP4K5 ZNF597 BROX TPM2 KCTD13 PPWD1 BMP2K P4HB H2AZ1 LRIG2 CD248 RCAN3AS ZNF473
ITGB5 RABEPK PRUNE2 SAC3D1 ZNF784 ZGPAT ZNF81 HNRNPK ATXN3 INSYN2B TCF4 NME7 B3GNT2 TMEM33 NOL6 MRPL18 H1-4 SCML1 FAM86FP SLC60A2 DNALI1 MIR27A SRFBP1 TOP2B ANKHD1-EIF4EBP3
CACNA2D1 NUDT5 TTTY4B MACIR EPHA1 FNBP4 SNX15 ATRX DNAJB4 FAHD1 YIPF2 F13B ATM SLC6A6 AGAP3 LOC284080 NBEA LINC00265 SKP2 PAQR7 PHTF1 LARS1 GKAP1 TMEM187 S100A6
CCDC198 RAMP1 BASP1-AS1 ZNF414 PAIP2 PLXDC1 TSGA10 XPR1 PIGX PLEKHG2 G6PD STRADB RBM39 MIR4713 CCNG1 DEPDC5 CIC ZNF542P ITPRIPL2 STPG1 CEP89 C8orf33 TIMM23 MIR30B PPIA

Gene set: FOXA2
forkhead box A2. This gene encodes a member of the forkhead class of DNA-binding proteins. These hepatocyte nuclear factors are transcriptional activators for liver-specific genes such as albumin and transthyretin, and they also interact with chromatin. Similar family members in mice have roles in the regulation of metabolism and in the differentiation of the pancreas and liver. This gene has been linked to sporadic cases of maturity-onset diabetes of the young. Transcript variants encoding different isoforms have been identified for this gene. [provided by RefSeq, Oct 2008] (NCBI Entrez Gene Database, 3170)
Link: http://www.ncbi.nlm.nih.gov/gene/3170
